U2-type spliceosomal complex (GO:0005684)
Danio rerio, FishEnrichr library GO Cellular Component 2018

Set type: genes annotated to a Gene Ontology cellular component

Genes (35):
- prpf19 (pre-mRNA processing factor 19)
- cwc22 (CWC22 spliceosome associated protein)
- htatsf1 (HIV-1 Tat specific factor 1)
- snrpd3 (small nuclear ribonucleoprotein D3 polypeptide)
- prpf31 (PRP31 pre-mRNA processing factor 31 homolog (yeast))
- sf3b3 (splicing factor 3b, subunit 3)
- cwc15 (CWC15 spliceosome associated protein)
- u2af2a (U2 small nuclear RNA auxiliary factor 2a)
- prpf40a (PRP40 pre-mRNA processing factor 40 homolog A)
- rnf113a (ring finger protein 113A)
- rbm22 (RNA binding motif protein 22)
- prpf39 (PRP39 pre-mRNA processing factor 39 homolog (yeast))
- snrpd1 (small nuclear ribonucleoprotein D1 polypeptide)
- snrnp70 (small nuclear ribonucleoprotein 70 (U1))
- snrpb (small nuclear ribonucleoprotein polypeptides B and B1)
- sf3b1 (splicing factor 3b, subunit 1)
- rbmx (RNA binding motif protein X-linked)
- tfip11 (tuftelin interacting protein 11)
- u2af2b (U2 small nuclear RNA auxiliary factor 2b)
- sf3a1 (splicing factor 3a, subunit 1)
- lsm7 (LSM7 homolog, U6 small nuclear RNA and mRNA degradation associated)
- snrpd3l (small nuclear ribonucleoprotein D3 polypeptide, like)
- sf3a2 (splicing factor 3a, subunit 2)
- luc7l3 (LUC7-like 3 pre-mRNA splicing factor)
- prpf18 (PRP18 pre-mRNA processing factor 18 homolog (yeast))
- syf2 (SYF2 pre-mRNA-splicing factor)
- luc7l (LUC7-like (S. cerevisiae))
- sf3b6 (splicing factor 3b, subunit 6)
- si:ch211-114c17
- sf3b2 (splicing factor 3b, subunit 2)
- snrpc (small nuclear ribonucleoprotein polypeptide C)
- zgc:158803 (zgc:158803)
- si:dkeyp-69c1
- snrpg (small nuclear ribonucleoprotein polypeptide G)
- snrnp35 (small nuclear ribonucleoprotein 35 (U11/U12))
